GO term: UAC codon-amino acid adaptor activity
Species: Candida parapsilosis CDC317
Database: Gene Ontology annotations
Description: A triplet codon-amino acid adaptor activity that recognizes a UAC codon.
Identifier: GO:0033410
Synonyms: TAC codon-amino acid adaptor activity
Parent terms: is a triplet codon-amino acid adaptor activity
Aspect: molecular function
Evidence codes: ISM sequence model

Genes annotated directly (4):
- tY(GUA)2: enables, ISM PMID:9023104
- tY(GUA)3: enables, ISM PMID:9023104
- tY(GUA)4mt: enables, ISM PMID:9023104
- tY(GUA)1: enables, ISM PMID:9023104
